ZNF514 (zinc finger protein 514)
Homo sapiens, ChEA3 tissue library, osteoblast

Content: genes co-expressed with the factor in samples of this tissue

Co-expressed genes (300):
ZNF224 STAG3 DNAH1 HECTD4 RBM33 KLHL36 RBM5 MZF1 ZNF767P INTS3 TSC1 EZH1 CICP14 ZNF251 AGO4 AF011889.5 TTC14 RNPC3 ZNF160 NBPF12 UBE2Q2P1 RPL32P3 UBN2 WASH5P ZBTB40
RRAGB USP35 TP53BP1 ZNF528 UBR4 UVSSA CREBZF TUBGCP6 PTPRM RGL4 PFN1P2 ZNF337 KLC1 RSRP1 TEP1 ERV3-1 TMEM80 NPIPB4 CDK13 GON4L WDR11 ZKSCAN8 ACAD11 MTMR3 STAG3L2
PKD1 DDX17 POMT1 NHLRC3 PACS2 RUFY3 MAN2C1 CCNL2 ZNF862 TP53INP1 OGT AP000347.2 SMARCD3 ZNF234 DGKQ SLC12A4 EVC TBC1D10C PKD2 NPHP3 HPS4 NBPF11 DCAF8 POLI CLIP4
RP11-632K20.7 WSB1 PLXNB2 GPT EME2 ADCY6 NISCH TMEM63A AHSA2P ZNF783 KIAA0753 RP4-800G7.2 TTC17 PLGLB1 ZNF84 CPD POGZ LHX4 PIGG TBC1D20 ADAM17 BTBD19 NFAT5 INHA N4BP2L2
PCNX4 SGSM2 NSD3 NRBP2 ZFC3H1 NBPF15 CHAD RABL2A PDCD6IP FNBP4 PKD1P6 SMG1P7 CLCN6 LINC01347 LMF1 TTLL3 CCNL1 GLS LRRC37A3 PHYKPL SEC31B CRAMP1 KRIT1 ZNF248 LENG8
HERC2P9 SPG7 ZNF418 APBB3 PSEN1 CLDN12 CCDC146 DMGDH GATAD1 FHIP1B D2HGDH KIAA0319L GPBP1L1 DCAF5 PNISR GOLGA8B SH3GL1P1 ZNF117 ZNF841 KHNYN CBFA2T2 USP40 BBS1 TTBK2 STK36
MPDZ ERMAP ZKSCAN1 EDA2R WDR27 GIGYF1 ATOSA KATNIP STAG3L5P SPIN3 DMPK NCOA3 RBM39 MED23 CLK4 IL18BP DMTF1 RCOR3 LTB4R2 TBC1D3B PLXNA1 ZSCAN18 POLR1HASP ZNF75D MMP25
ZNF577 AP1G2 SH3YL1 ZNF211 ZNF587 TMPRSS9 PRPF39 PHKA2 RP11-45M22.4 VPS39 PKD1P1 ANGEL1 FAM193B SLC25A27 STRIP1 CUL9 ACAP3 KIRREL1 NSUN5P1 UBAP1L TRIM66 KCTD7 RAB11FIP1P1 ABCC10 ABCC5
IQSEC1 IDUA CDC14B RP11-1212A22.1 TNK2 MST1 MAPK8IP3 SF3B1 SPATA18 CHD2 CATSPERE ADAMTS13 NEIL1 GTF2I RNF146 EP400P1 GALNT11 CLDN18 PLEKHH2 PTTG1IP VPS13A SUPT7L PLA2R1 MON2 ARHGEF10L
ABCA2 MAST3 INPP4A FKBP9 MARCHF6 GLI4 RRN3P1 PILRB RP11-574K11.31 STAT2 SERINC3 AASDH CROCCP3 LONP2 AC024560.3 TAF1 WDR19 CIPC RHBDL1 RCBTB1 BTAF1 RP13-104F24.1 IFT140 DNAAF9 MSL1
TK2 RAD52 WDFY3 DIP2A TRPM4 TMEM248 CTIF NCSTN EIF4G3 DCDC2B TMCC1 DOP1A GNS CLTCL1 GABBR1 CD46 TRIM52 ZNF182 ZNF44 SPPL2B CCDC17 FAM13B IFT172 WWC3 ZNF780B
CLK2 TMEM184C HYDIN2 ZNF419 MBTPS1 ZC3H11A PCMTD2 DENND11 TBC1D3L TECPR1 MYL5 MBD1 MXRA8 ZNF276 CSAD RP11-958N24.1 MEGF6 NPEPPS ANKZF1 RP5-966M1.6 STAG3L3 ACCS FCSK MEGF8 ITSN2
